GO term: adult feeding behavior
Species: Sus scrofa
Database: Gene Ontology annotations
Description: Feeding behavior in a fully developed and mature organism.
Identifier: GO:0008343
Synonyms: adult feeding behaviour
Parent terms: is a feeding behavior; is a adult behavior
Aspect: biological process
Evidence codes: IBA biological aspect of ancestor; IEA electronic annotation; ISS sequence or structural similarity

Genes annotated directly (5):
- AGRP (agouti related neuropeptide): involved in, IBA
- CARTPT (CART prepropeptide): involved in, IEA; ISS
- GHSR (growth hormone secretagogue receptor): involved in, IEA
- LEP (leptin): involved in, IEA
- NPY (neuropeptide Y): involved in, ISS
